Organism: Mus musculus
Source: Gene Ontology annotations
Aspect: cellular component
Evidence codes: IBA biological aspect of ancestor; IDA direct assay; IEA electronic annotation; ISO sequence orthology; ISS sequence or structural similarity; TAS traceable author statement

Genes annotated directly (16):
- Ing4 (inhibitor of growth family, member 4): part of, ISS; IBA; IEA; ISO
- Kansl2 (KAT8 regulatory NSL complex subunit 2): part of, IEA; ISS; ISO
- Kat2b: part of, IDA PMID:9742083
- Brpf1 (bromodomain and PHD finger containing, 1): part of, ISS; ISO
- Jade2 (jade family PHD finger 2): part of, IBA; ISO
- Jade1 (jade family PHD finger 1): part of, ISS; IBA; IEA; ISO
- Kat2a: part of, IDA PMID:9742083; ISO
- Jade3 (jade family PHD finger 3): part of, IBA; ISO
- Hcfc1 (host cell factor C1): part of, ISS; ISO
- Ep300 (E1A binding protein p300): part of, IDA PMID:9742083; IEA; IBA
- Kansl1l (KAT8 regulatory NSL complex subunit 1-like): part of, IEA
- Trrap (transformation/transcription domain-associated protein): part of, TAS PMID:11544477
- Kansl1 (KAT8 regulatory NSL complex subunit 1): part of, IEA; ISS; ISO
- Mcrs1 (microspherule protein 1): part of, ISS; ISO
- Meaf6 (MYST/Esa1-associated factor 6): part of, IEA; ISO
- Crebbp (CREB binding protein): part of, IDA PMID:9742083; IEA; IBA

Genes annotated directly: part of, ISS; IEA; ISO (8):
- Brpf3 (bromodomain and PHD finger containing, 3)
- Ing5 (inhibitor of growth family, member 5)
- Kansl3 (KAT8 regulatory NSL complex subunit 3)
- Kat7
- Kat8
- Ogt (O-linked N-acetylglucosamine (GlcNAc) transferase (UDP-N-acetylglucosamine:polypeptide-N-acetylglucosaminyl transferase))
- Phf20 (PHD finger protein 20)
- Wdr5 (WD repeat domain 5)

Further genes annotated to more specific terms (66):
Actb, Actbl2, Acte1, Actg1, Actl6a, Actl6b, Atf2, Atxn7, Atxn7l3, Brd1, Brd8, Brd8dc, Dmap1, Dr1, Eny2, Ep400, Epc1, Epc2, Gm61616, Gm61617, Ing3, Kat14, Kat5, Kat6a, Kat6b,
Map3k7, Mbip, Mbtd1, Morf4l1, Morf4l2, Mrgbp, Msl1, Msl2, Msl3, Msl3l2, Phf20l1, Pole3, Pole4, Ruvbl1, Ruvbl2, Sf3b3, Sf3b5, Sgf29, Supt20, Supt3, Supt7l, Tada1, Tada2a, Tada2b, Tada3,
Taf10, Taf12, Taf2, Taf4, Taf5, Taf5l, Taf6, Taf6l, Taf7, Taf9, Taf9b, Usp22, Vps72, Yeats2, Yeats4, Zzz3

GO term: histone acetyltransferase complex
A protein complex that possesses histone acetyltransferase activity.
Identifier: GO:0000123
Synonyms: histone acetylase complex
Parent terms: is a protein acetyltransferase complex; part of chromatin
Child terms with annotated genes: SAGA-type complex (39); H3 histone acetyltransferase complex (8); H4 histone acetyltransferase complex (41)
